Organism: Homo sapiens
Source: Rat Genome Database Pathway Ontology annotations
Evidence codes: EXP inferred from experiment

Genes annotated directly: EXP from PID (27):
CNKSR1, YWHAZ, PRKACG, SHC1, HDAC1, STAT5A, IL3, STAT5B, IL3RA, PIM1, SRP9, ID1, GRB2, JAK2, PIK3CA, PRKACA, CSF2RB, PIK3R1, PTPN11, OSM, PRKACB, CEBPB, YWHAG, INPP5D, BCL2L1,
CISH, GAB2

Pathway: interleukin-3 signaling pathway
Interleukin-3 signaling plays important roles in the function of hematopoietic cells.
Identifier: PW:0000968
Synonyms: Il-3 signaling pathway
Parent terms: is a interleukin-3/interleukin-5/GM-CSF mediated signaling pathway
